protein-containing complex stabilizing activity
Sus scrofa, Gene Ontology annotations

A molecular function that involves direct binding to one of the subunits of a protein-containing complex, thus preventing an interaction with a factor that would promote dissociation of the complex.

Identifier: GO:0140777
Parent terms: is a molecular_function
Child terms with annotated genes: microtubule stabilizing activity (4)
Aspect: molecular function
Evidence codes: IEA electronic annotation

Genes annotated directly (2):
- TELO2 (telomere maintenance 2): enables, IEA
- TTI1 (TELO2 interacting protein 1): enables, IEA

Further genes annotated to more specific terms (4):
LIMA1, MAP2, MAP4, MAP7D2
